Organism: Homo sapiens
Source: Enrichr library GWAS Catalog 2025
Set type: genes mapped to variants associated with a trait
Resource: https://www.ebi.ac.uk/gwas

Genes (285):
ARRDC1, ZCCHC2, IL33, KIF11, SCUBE3, SERPINB2, MEX3C, RAD50, GSDMA, HLA-B, TPD52L3, CCL20, MPIG6B, LST1, SEPTIN8, NDFIP1, TNFRSF11B, TNFSF4, FCER1G, RELCH, ETS1, AIF1, TNFSF15, STAT5A, FER,
KLHL5, CYLD, FGF9, ID2, LY6G5C, WNT11, GRID1, PSAP, PTPRK, JMJD1C, IGSF3, BRAP, FLG, TRPM8, OVOL1, GATA3, LPP, SFMBT2, STK11, PTPRR, HLA-DPA1, ARHGAP27, ILDR1, RANBP6, VPS13C,
GRM4, MAP3K7, TNFSF11, MYOG, ATP6V1G2, PPFIA4, TAX1BP1, TBKBP1, TM9SF2, MKLN1, LTA, ATG5, STAT6, NFKBIA, PRR5L, ACTL9, CRISPLD2, SPMIP3, IRF1, TPD52, IRAG1, IL4, HRNR, TBL1XR1, PHF5A,
WDR36, HSPA1B, GLB1, MACC1, HSPA1L, RAB5B, COL11A2, INSR, IL36R, TSHZ2, HNF1A, CCR7, TRIM26, DOCK9, POLI, THAP12, RNF144A, RMI2, TRIM39, GHDC, POU5F1B, PTCHD3, ABI3BP, PRKCQ, IPCEF1,
FAM9C, IL2RA, LRRC32, OSBPL7, HSPA1A, RAD51B, ZNF608, ITPKA, PSORS1C2, INSM2, SERPINB7, MCCD1, PSORS1C1, HPSE2, JAZF1, LY6G6C, ORMDL3, TLR10, DDX39B, FMNL2, ZNF652, EXOC2, TSLP, ZMYND19, ATG3,
CIITA, CREB5, TMSB4X, CDHR3, RORA, ADAD1, MYC, ZNF80, IL33R, SPSB1, NDUFS2, LSM2, DDAH2, NOD2, TRIO, EEFSEC, PPP1R3F, SBNO2, LY6G5B, SLC22A5, CDK2, CLEC16A, TLE4, TBX21, ANXA2,
AP1S3, AP5B1, MSH5, ADAMTS10, PRRC2A, COLEC10, SERPINB11, RORC, IL6, NEU1, KIF3A, POU5F1, SLC25A46, TRIM15, SLC44A4, APOM, EHMT1, TNF, SMAD6, IL1R1, LRP3, MICA, ZNF366, PITPNM2, MAGI1,
CD247, SMARCE1, LY6G6D, GPX4, SMARCA2, ZNF365, UBAC2, EMSY, AAGAB, TSPAN8, LY6G6F, ZNF217, HLA-DQA1, TNFRSF11A, VARS1, PRDX6, GPR31, TCP11, NAB2, OTULINL, NFKBIL1, IL2, REEP3, SUOX, CCNI2,
PFKFB3, IL4R, XPR1, SNX20, GSDMB, GAL3ST2, TLR1, IL5RA, TLR6, MUCL1, STAT5B, ELAVL2, CCHCR1, FLVCR1, TRIM71, ZBTB38, DMRTA1, TNFSF18, CYBRD1, ABHD16A, CXCR5, DDX6, FASLG, FLG2, TRAF3,
LTB, MICB, SEMA3E, BAG6, TCF19, TESPA1, OLIG3, HLA-DQB1, PHB1, VWA7, ZPBP2, SMAD3, CLIC1, SH2B3, SLC18A3, SLC7A10, CAMK4, LRP1B, MAP3K14, PTCD2, TOMM7, ATXN2, NCR3, MACROD2, PLEKHG4B,
D2HGDH, CSNK2B, ABCB5, AKAP11, IL21, IL21R, ITGB6, ZBTB10, LGR5, ADORA1, LRP1, ING5, BACH2, NEUROD4, CEBPA, IL13, ANAPC1, SPPL3, RPTN, DUSP22, SLC19A3, CDSN, HLA-C, IRF4, IL18R1,
SMAD4, CELF2, TMPPE, OTULIN, ITGB8, BCL2L11, ZFYVE26, ERCC4, GPANK1, SAPCD1

Gene list: ASTHMA (CHILDHOOD ONSET)
